thermotaxis (GO:0043052)
Mus musculus, miEAA, GO Annotations indirect mature

microRNAs (2):
mmu-miR-10a-5p, mmu-miR-139-5p
